Disease: glycine encephalopathy
Species: Saccharomyces cerevisiae S288C
Database: Alliance of Genome Resources disease annotations
Description: An amino acid metabolic disorder that involves abnormally high levels of the amino acid glycine in bodily fluids and tissues.
Identifier: DOID:9268
Synonyms: GCE; glycine encephalopathies; NKH; non ketotic hyperglycinemia; nonketotic hyperglycinemia; non-ketotic hyperglycinemias
Parent terms: is a autosomal recessive disease; is a Metabolic Brain Diseases, Inborn; is a amino acid metabolic disorder
Child terms with annotated genes: glycine encephalopathy 2 (1); glycine encephalopathy 1 (1); multiple mitochondrial dysfunctions syndrome 2 (1)
Evidence codes: IEA electronic annotation; IMP mutant phenotype; ISS sequence or structural similarity

Associated genes (4):
- GCV1 (glycine decarboxylase subunit T): implicated via orthology, IEA based on AMT (Hsa)
- GCV2 (glycine decarboxylase subunit P): implicated via orthology, IEA based on GLDC (Hsa), Gldc (Dme), Gldc (Mmu)
- GCV3 (glycine decarboxylase subunit H): implicated, IMP PMID:36190515; ISS based on GCSH (Hsa) PMID:36190515
- LIP2 (lipoyl(octanoyl) transferase LIP2): implicated, IMP PMID:28757203; ISS based on LIPT2 (Hsa) PMID:28757203

Further genes annotated to more specific terms (1):
- BOL3 (Bol3p)
